# nuclear mRNA surveillance

Organism: Bos taurus
Source: Gene Ontology annotations
Aspect: biological process
Evidence codes: IBA biological aspect of ancestor; IEA electronic annotation; ISS sequence or structural similarity

A process that identifies and degrades defective or aberrant mRNAs within the nucleus.

Genes annotated directly (4):
- EXOSC4 (exosome component 4): involved in, IBA; IEA
- EXOSC10 (exosome component 10): involved in, IEA
- DXO (decapping exoribonuclease): involved in, ISS
- EXOSC9 (exosome component 9): involved in, IBA; IEA

Genes annotated directly: involved in, IBA (4):
- EXOSC5 (exosome component 5)
- EXOSC8 (exosome component 8)
- HNRNPM (heterogeneous nuclear ribonucleoprotein M)
- PABPC1L (poly(A) binding protein cytoplasmic 1 like)

Further genes annotated to more specific terms (4):
- DIS3 (DIS3 homolog, exosome endoribonuclease and 3'-5' exoribonuclease)
- ZCCHC7 (zinc finger CCHC-type containing 7)
- MAGOH (mago homolog, exon junction complex subunit)
- MAGOHB (mago homolog B, exon junction complex subunit)

Identifier: GO:0071028
Synonyms: nuclear aberrant mRNA catabolic process; nuclear mRNA quality control
Parent terms: is a nuclear-transcribed mRNA catabolic process; is a nuclear RNA surveillance
Child terms with annotated genes: nuclear mRNA surveillance of spliceosomal pre-mRNA splicing (2); nuclear mRNA surveillance of mRNA 3'-end processing (2)
